poly(A) binding (GO:0008143)
Caenorhabditis elegans, WormEnrichr library GO Molecular Function GeneRIF Predicted zscore

Set type: genes predicted for the term from their co-expression with genes already linked to it

Genes (200):
F26G1.1, cbd-1, tdc-1, cyb-2.2, usip-1, ufd-3, R02F2.4, C06A1.4, tbc-2, zyg-11, B0261.7, egg-1, T12C9.7, rad-54.L, mex-6, ced-3, puf-3, lotr-1, ent-5, wago-1, chin-1, parp-1, zif-1, fsn-1, gyg-2,
gtbp-1, cdc-48.1, szy-4, elli-1, gfat-2, T13F2.6, uba-1, K09E3.7, gld-1, T22D1.5, tbx-36, picc-1, C50E3.5, Y57A10A.31, ima-2, R119.1, Y18D10A.11, ima-1, W03C9.2, puf-11, wago-4, klc-1, C16C8.12, sumv-1, F31F6.1,
skr-17, glh-2, hrde-1, sup-17, sqv-5, fbxa-170, npp-9, egg-2, K11H3.4, daf-18, chs-1, npp-7, wdr-5.3, cdc-25.1, cpb-3, inx-14, era-1, dgtr-1, rga-3, pgm-3, spn-4, rcor-1, ptc-1, meg-2, gln-5,
car-1, ubxn-6, sun-1, hop-1, cyp-31A2, memi-3, rpt-1, mina-1, rme-2, K12D12.5, R04D3.3, oops-1, Y65A5A.2, F35C11.5, gpd-1, puf-5, abi-1, wee-1.3, inx-22, set-14, sqv-7, ptr-2, puf-6, cgh-1, samp-1,
F31F6.3, cey-2, aka-1, mex-1, tcc-1, rskn-1, T11G6.5, F19B10.5, ZK616.5, R06C7.2, T01C3.3, memi-1, xnd-1, F56C9.6, Y43E12A.3, pie-1, pup-2, hrpk-1, hxk-1, C04B4.2, puf-10, snpc-1.2, npp-14, srdf-3, trcs-2,
kca-1, ifet-1, gldi-5, perm-1, zipt-7.1, cpg-1, memi-2, mre-11, F55A11.7, C01F1.6, apx-1, F23D12.2, nemp-1, gex-5, acs-13, marc-3, rde-3, B0432.8, daz-1, zwl-1, deps-1, eif-2A, cey-3, hpo-40, W06B4.1,
plk-3, T24D1.3, puf-7, mip-1, par-3, mex-5, cpar-1, kin-4, trcs-1, F33E11.2, orc-1, T19B4.5, C27C12.3, F52B5.2, cpg-4, F45F2.10, egg-3, rmh-1, meg-1, rnp-8, cec-10, mip-2, egg-6, glp-1, nos-1,
cyb-2.1, nefr-1, sqv-1, wdr-20, cye-1, puf-8, num-1, H04D03.2, F31F6.2, mrp-4, F02E8.4, gls-1, oma-2, wdr-4, cpg-2, C27D9.1, pgap-1, D1044.6, ntl-2.2, C50B6.3, F56C9.3, gla-3, gld-3, gras-1, W05F2.3
